Gene set: ATRICHIA WITH PAPULAR LESIONS
Species: Homo sapiens
Database: Enrichr library DisGeNET
Set type: genes associated with a disease
Resource: https://www.disgenet.org

Genes (46):
- DAPK2 (death associated protein kinase 2)
- MAP3K10 (mitogen-activated protein kinase kinase kinase 10)
- FGFR1 (fibroblast growth factor receptor 1)
- TRIB3 (tribbles pseudokinase 3)
- HLA-C (major histocompatibility complex, class I, C)
- TAM (Myeloproliferative syndrome, transient (transient abnormal)
- MSTO1 (misato mitochondrial distribution and morphology regulator 1)
- HR (HR lysine demethylase and nuclear receptor corepressor)
- MIR181A2 (microRNA 181a-2)
- PROM1 (prominin 1)
- PRKAR1A (protein kinase cAMP-dependent type I regulatory subunit alpha)
- PRAM1 (PML-RARA regulated adaptor molecule 1)
- FLT3 (fms related receptor tyrosine kinase 3)
- HLA-DRB1 (major histocompatibility complex, class II, DR beta 1)
- RAB40B (RAB40B, member RAS oncogene family)
- HK1 (hexokinase 1)
- NFKB1 (nuclear factor kappa B subunit 1)
- ADCY9 (adenylate cyclase 9)
- F2RL1 (F2R like trypsin receptor 1)
- KIT (KIT proto-oncogene, receptor tyrosine kinase)
- VDR (vitamin D receptor)
- ZBTB16 (zinc finger and BTB domain containing 16)
- F3 (coagulation factor III, tissue factor)
- IFNA13 (interferon alpha 13)
- TSHR (thyroid stimulating hormone receptor)
- ITGAM (integrin subunit alpha M)
- LEF1 (lymphoid enhancer binding factor 1)
- IFNA1 (interferon alpha 1)
- TNFRSF12A (TNF receptor superfamily member 12A)
- MPST (mercaptopyruvate sulfurtransferase)
- ODC1 (ornithine decarboxylase 1)
- PPARG (peroxisome proliferator activated receptor gamma)
- TP73 (tumor protein p73)
- RARA (retinoic acid receptor alpha)
- HOXB2 (homeobox B2)
- FGF13 (fibroblast growth factor 13)
- PML (PML nuclear body scaffold)
- CEBPE (CCAAT enhancer binding protein epsilon)
- PRRT2 (proline rich transmembrane protein 2)
- ABCA1 (ATP binding cassette subfamily A member 1)
- TOP2B (DNA topoisomerase II beta)
- NPM1 (nucleophosmin 1)
- APRT (adenine phosphoribosyltransferase)
- ATG5 (autophagy related 5)
- VAV1 (vav guanine nucleotide exchange factor 1)
- RXRA (retinoid X receptor alpha)
